Gene list: B cell - Uterus
Species: Homo sapiens
Database: Enrichr library HuBMAP ASCTplusB augmented 2022
Set type: marker genes of a cell type
Resource: https://hubmapconsortium.github.io/ccf-asct-reporter/

Genes (104):
PIK3CD, HIP1R, TATDN1, RNF125, AMPD3, CGAS, PCDHB1, MS4A1, SPAG7, ZFAND2B, SS18L1, EPHB6, SNX11, SPINDOC, SLC11A1, SHF, TARS3, SLC2A4, DNAJA4, IPO5P1, TANGO2, ZNF589, SBNO2, GOLGA8J, CD69,
CSNK1G2, CMBL, ZNF830, SH3BP1, IFT27, NATD1, CCDC8, TRMT44, TTC32, RP11-345P4.6, ZBED8, ARMCX2, ZNF232, RAB40B, MFAP2, CREB3L1, CSK, SDHAF4, TEF, STX1A, GRK6, POR, DVL2, HOXA3, LRCH2,
PLEKHA4, CTDP1, CHMP6, ZNF225, MORN3, LDAF1, CACTIN, INTS5, RARB, ZNF202, NCKIPSD, FLYWCH1, EPHB3, TMSB15B, CARD10, TTYH2, GALT, SFI1, STK32C, PKDREJ, MAD1L1, GMPR, PABPC5, AKIP1, TRERF1,
RDH13, IER5L, OSTF1, OGFOD3, AEN, FRRS1L, ST3GAL3, CXCR4, NT5DC3, MOB2, PRPSAP2, CCL5, PPP2R2D, ZNF785, LZTS1, CCDC152, CXorf38, TRIM73, CD4, DUSP8, ERH, TCIM, ZC3H10, SLFN13, PIM3,
NIT1, NAB2, RNF216P1, GOLGA8A
